Transitional cell carcinoma of the bladder
Homo sapiens, Human Phenotype Ontology gene annotations

The presence of a carcinoma of the urinary bladder with origin in a transitional epithelial cell.

Identifier: HP:0006740
Synonyms: Transitional cell bladder carcinoma
Parent terms: is a Bladder carcinoma

Genes with this phenotype in their diseases (31):
- AKT1 (AKT serine/threonine kinase 1): colorectal cancer (OMIM:114500)
- APC (APC regulator of Wnt signaling pathway): colorectal cancer (OMIM:114500)
- AURKA (aurora kinase A): colorectal cancer (OMIM:114500)
- AXIN2 (axin 2): colorectal cancer (OMIM:114500)
- BAX (BCL2 associated X, apoptosis regulator): colorectal cancer (OMIM:114500)
- BRAF (B-Raf proto-oncogene, serine/threonine kinase): colorectal cancer (OMIM:114500)
- BUB1 (BUB1 mitotic checkpoint serine/threonine kinase): colorectal cancer (OMIM:114500)
- BUB1B (BUB1 mitotic checkpoint serine/threonine kinase B): colorectal cancer (OMIM:114500)
- CCND1 (cyclin D1): colorectal cancer (OMIM:114500)
- CTNNB1 (catenin beta 1): colorectal cancer (OMIM:114500)
- DCC (DCC netrin 1 receptor): colorectal cancer (OMIM:114500)
- DLC1 (DLC1 Rho GTPase activating protein): colorectal cancer (OMIM:114500)
- EP300 (EP300 lysine acetyltransferase): colorectal cancer (OMIM:114500)
- FGFR3 (fibroblast growth factor receptor 3): colorectal cancer (OMIM:114500); urinary bladder cancer (OMIM:109800)
- FLCN (folliculin): colorectal cancer (OMIM:114500)
- HRAS (HRas proto-oncogene, GTPase): urinary bladder cancer (OMIM:109800)
- KRAS (KRas proto-oncogene, GTPase): urinary bladder cancer (OMIM:109800)
- MCC (MCC regulator of Wnt signaling pathway): colorectal cancer (OMIM:114500)
- MLH3 (mutL homolog 3): colorectal cancer (OMIM:114500)
- NRAS (NRAS proto-oncogene, GTPase): colorectal cancer (OMIM:114500)
- PDGFRL (platelet derived growth factor receptor like): colorectal cancer (OMIM:114500)
- PIK3CA (phosphatidylinositol-4,5-bisphosphate 3-kinase catalytic subunit alpha): colorectal cancer (OMIM:114500); Cowden syndrome 5 (OMIM:615108)
- PLA2G2A (phospholipase A2 group IIA): colorectal cancer (OMIM:114500)
- PTEN (phosphatase and tensin homolog): Cowden syndrome 1 (OMIM:158350)
- PTPN12 (protein tyrosine phosphatase non-receptor type 12): colorectal cancer (OMIM:114500)
- PTPRJ (protein tyrosine phosphatase receptor type J): colorectal cancer (OMIM:114500)
- RAD54B (RAD54 homolog B): colorectal cancer (OMIM:114500)
- RB1 (RB transcriptional corepressor 1): urinary bladder cancer (OMIM:109800)
- SRC (SRC proto-oncogene, non-receptor tyrosine kinase): colorectal cancer (OMIM:114500)
- TLR2 (toll like receptor 2): colorectal cancer (OMIM:114500)
- TP53 (tumor protein p53): colorectal cancer (OMIM:114500)
